# spermatogenic failure 42

Organism: Homo sapiens
Source: GenCC gene-disease validity submissions

Genes (1):
- TTC29 (tetratricopeptide repeat domain 29): strong (autosomal recessive, Labcorp Genetics (formerly Invitae)) PMID:31735292 PMID:31735294

Identifier: MONDO:0032896
